UDP-glucose transmembrane transporter activity
Macaca mulatta, Gene Ontology annotations

Enables the transfer of a UDP-glucose from one side of a membrane to the other. UDP-glucose is a substance composed of glucose in glycosidic linkage with uridine diphosphate.

Identifier: GO:0005460
Parent terms: is a pyrimidine nucleotide-sugar transmembrane transporter activity
Aspect: molecular function
Evidence codes: IEA electronic annotation

Genes annotated directly (1):
- SLC35D3 (solute carrier family 35 member D3): enables, IEA
